Interleukin-21 signaling
Homo sapiens, miEAA, miRPathDB Reactome mature

microRNAs (2):
hsa-miR-29b-1-5p hsa-miR-223-3p
